Organism: Homo sapiens
Source: Enrichr library Jensen TISSUES
Set type: genes or proteins expressed in a tissue or cell type
Resource: http://tissues.jensenlab.org/

Genes (20):
ABCB9, BAIAP2, BRK1, CDC7, DCLRE1A, DET1, LBX1, MATK, MT-TF, NAA15, NEDD1, PSMD12, RPS8, RRP9, RUVBL1, SEC31B, SRD5A3, TIMM10, TIMM9, TRS-AGA2

Gene set: Sporophyte
